Relations of Homo sapiens SCARNA9 in curated interaction databases, through Pathway Commons

SCARNA9 interacts with VIRMA (BioGRID) [PMID 29507755].